Organism: Homo sapiens
Source: ChEA3 tissue library, breast
Content: genes co-expressed with the factor in samples of this tissue

Co-expressed genes (300):
ZNF843, RFTN2, SCIMP, ARHGAP42P5, EBPL, ZBTB8B, OR7D2, IZUMO2, CFAP68, LRRC37A5P, AC025335.1, HMGB1P39, SLC60A2, RPS6P20, ZNF726, RP11-597D13.7, TNFRSF9, AC019109.1, RP1-34L19.1, BNIP3P28, RYR3, TCEANC, ANXA13, FAM90A24, MTND2P12,
IL10, RP11-2I17.1, ZNF620, BRDT, PRR23C, ASB18, IDO2, NICN1, AICDA, ARHGAP42P4, CCNB3P1, LILRA5, SLC26A8, RSPH10B2, ZNF556, COQ6, TLL2, APOBEC3D, MTCO1P25, ABCB5, DUSP28, FRMPD3, LRTOMT, ASPA, ZIK1P1,
ZNF383, ZNF716, USP17L9P, AC110926.4, RNF125, AS3MT, AP4S1, RP11-640M9.4, PLCXD1, CTD-2651B20.5, CH17-60O17.11, IGHVII-44-2D, MSS51, USP17L11, GLB1L, FAM221B, USP9YP4, FTLP6, SPMIP8, ZNF566, TRMT9B, OTUD6A, NUTF2P5, RASGRP4, SLC27A5,
MRLN, ZNF554, FAM161A, MLECP1, RP11-169L17.3, CEACAM20, CRIPTO, AC111200.2, CA5A, MORN3, USP17L15, VSIG1, NMNAT1, AIRE, LRMDA, RP11-570L14.1, RP11-250H24.6, NF1P6, POLR3K, ZNF859P, HYAL4, ZFP37, GPR82, FBXO36, LRRC57,
RP11-111M22.2, CTD-2006C1.13, SMG1P7, NDST3, AGMO, MROH8, ZIM3, HYKK, SUN3, CRX, RP11-687F6.4, DRAXIN, ZNF665, LYRM4, BST1, IZUMO1, HINFP, ZNF345, FRMPD2, DHODH, RP11-124D2.7, HSD17B2, VNN3P, FCAR, RP11-231P20.2,
RP11-339B9.1, ZNF283, RP11-804M7.1, ATP1A4, ATCAY, CEP19, MYL10, BSND, CTD-2521M24.4, AKAP5, PSPN, GEMIN6, SYT15, MST1L, ZNF470, SLC35F1, DNAH9, PAPOLG, AL354828.2, C17orf75, ZNF835, CACNG8, CCL16, RP11-485B17.10, FAM221A,
UGT3A1, TMUB2, ZNF8, METTL2B, PPIL3, FAM90A2P, ZNF568, SAG, GUSBP5, PRDM7, OLA1P3, CRPPA, VWA5B1, ZNF713, ZNF660, RP11-266L9.1, ZNF90P3, FAM90A12, SNX29P2, RP11-321E2.2, RP11-432M8.5, ZNF543, USP17L2, NLRP12, DUX4L32,
IGHVII-20-3, BNIP3P37, EFHC1, ZNF850, SLC35F4, THSD7B, SCAI, UQCRHL, ZNF347, RUNX3, RP11-44D5.1, PRR34, CHST6, DCC, RP11-266I3.1, RASGRP3, AC005154.7, TRMT10B, MCF2L2, ATP1B4, SPACA6, TMEM236, ZNF826P, LRRTM4, LRRC2,
RP1-296G17.3, ZNF567, C2orf92, TPTE2P2, PRXL2C, ZNF674, LRRC19, FBXO48, ZNF793, TCF23, ZNF684, USP17L8, ANKRD45, CA14, LINC01347, CFAP97D1, FAM90A4P, AC010886.2, HOATZ, ZNF320, MS4A10, SFI1, TMEM116, COX18, GLB1L3,
SLC36A2, NANOG, ARPIN, CRIPTO3, RAD51D, DENND2A, ZNF844, ZNF431, RP11-58E21.1, CTC-360J11.7, NKAP, CREG2, LRRC74A, SLC24A4, HSPE1P10, KIF6, ZBTB8A, RP11-307A17.2, PKNOX1, USP17L7, EIF4E1B, PSORS1C1, CTC-281F24.3, TMEM132B, C3orf70,
EFCAB11, BCL2L15, FBXL18, RSPH10B, TCERG1L, HAP1, AP006285.1, AP006285.2, CERS5, ZNF90, LCTL, CTBP2P4, PRND, TUBB1P1, CC2D2A, ELMOD1, ZNF774, AL354828.1, AADACL3, FAM153B, ART4, ZNF724, ABRAXAS1, AC016712.1, MRNIP,
RAB42, DLEU1, L1TD1, IGKV1OR2-118, MAST1, CLNK, AC005086.2, SCN3B, RILPL2, TIPE3, CIBAR1P2, CPNE6, ZNF766, SEC14L6, SLC44A3-AS1, ZNF549, TMEM52B, HMGB3P2, WHAMM, AC017081.2, UNC13C, TUBB8P11, KCNJ5, ZNF675, MRPS17P1

Transcription factor: ZNF583 (zinc finger protein 583)
